Organism: Caenorhabditis elegans
Source: WormEnrichr library Phenotypes WormBase 2018
Set type: genes associated with a phenotype

Genes (169):
let-2, unc-61, Y32F6B.8, uig-1, unc-78, unc-105, T14B4.19, dyn-1, dpy-10, tsg-101, pat-3, clpp-1, egl-3, egl-8, unc-120, unc-119, maph-1.1, unc-5, egl-9, unc-24, unc-46, unc-36, unc-17, egl-1, rpn-9,
unc-82, egl-2, ina-1, egl-27, unc-103, aex-3, ire-1, mpk-1, sqt-1, ced-9, egl-23, unc-47, eat-3, unc-51, egl-26, epg-5, pbo-4, egl-38, pat-4, soc-2, oma-1, rol-6, unc-62, rpt-2, unc-32,
egl-15, lin-45, mbk-2, atn-1, pcyt-1, sel-10, lev-10, itr-1, tpxl-1, sem-5, mvb-12, lev-1, vps-28, egl-43, epg-3, hrdl-1, vps-37, unc-23, cul-2, unc-112, rpn-12, deb-1, unc-7, aex-2, unc-96,
aex-5, xbp-1, aex-1, egl-5, gpb-2, eat-20, unc-85, unc-38, hecd-1, dpy-2, unc-40, daf-18, unc-60, akt-1, rab-5, dnj-27, asp-4, cdc-42, klf-3, cdk-1, ufd-2, let-60, ifa-3, unc-6, vab-10,
Y54E10BL.1, ZC262.7, twk-18, pek-1, egl-46, mup-4, pdk-1, sqt-3, unc-98, mup-2, egl-36, alx-1, unc-116, unc-87, ddb-1, clr-1, F32F2.4, tln-1, emb-27, unc-29, unc-9, eat-18, eat-6, eat-16, mdt-22,
daf-2, egl-6, epg-4, unc-97, exp-2, egl-13, pbo-6, oxi-1, unc-77, kcnl-1, zyx-1, ubq-1, ubq-2, unc-22, epg-2, unc-94, ZK637.14, sdc-1, rpn-10, pat-6, age-1, unc-26, F54B11.5, egl-4, egl-30,
mek-2, unc-59, unc-64, unc-73, unc-52, unc-43, unc-122, xpa-1, egl-47, unc-13, let-756, egl-17, chc-1, sel-1, rol-3, unc-42, pat-2, cha-1, asp-6

Gene list: protein degradation variant WBPhenotype:0001645
